TG(20:4(5Z,8Z,11Z,14Z)/14:0/18:4(6Z,9Z,12Z,15Z))
Homo sapiens, Harmonizome dataset HMDB Metabolites of Enzymes

Link: http://www.hmdb.ca/metabolites/HMDB54017
Set type: metabolite
Association: protein-metabolite associations by manual literature curation
Measurement: association by literature curation

Genes (34):
APOA4, APOA1, LPL, APOE, PNPLA3, DGAT1, PNLIPRP2, CPT1B, MOGAT2, CD36, PLB1, CEL, CETP, MTTP, LIPA, MOGAT3, APOB, APOA5, LIPC, CPT2, APOC3, LIPF, PNLIPRP1, SLC27A1, CPT1A,
LIPE, CES1, PNPLA4, P4HB, DGAT2, MOGAT1, PNLIP, LIPG, MGLL
